Organism: Homo sapiens
Source: Probes & Drugs

Targets (4):
- TEAD1 (TEA domain transcription factor 1): cellular pActivity 5.58
- TEAD2 (TEA domain transcription factor 2): cellular pActivity 5.58
- TEAD3 (TEA domain transcription factor 3): cellular pActivity 5.58
- TEAD4 (TEA domain transcription factor 4): covalent; biochemical pActivity 6.37; cellular pActivity 6.17

Compound: PD170122
